alanine:sodium symporter activity
Xenopus tropicalis, Gene Ontology annotations

Enables the transfer of a solute or solutes from one side of a membrane to the other according to the reaction: alanine(out) + Na+(out) = alanine(in) + Na+(in).

Identifier: GO:0015655
Synonyms: sodium:alanine symporter activity
Parent terms: is a amino acid:sodium symporter activity; is a organic acid:sodium symporter activity; is a alanine transmembrane transporter activity
Aspect: molecular function
Evidence codes: ISS sequence or structural similarity

Genes annotated directly (1):
- slc38a2 (solute carrier family 38 member 2): enables, ISS
